mating type switching
Candidozyma auris, Gene Ontology annotations

The conversion of a single-cell organism from one mating type to another by the precise replacement of a DNA sequence at the expressed mating type locus with a copy of a sequence from a donor locus.

Identifier: GO:0007533
Parent terms: is a mating type determination; is a reproductive process in single-celled organism
Child terms with annotated genes: gene conversion at mating-type locus (7)
Aspect: biological process
Evidence codes: IEA electronic annotation

Genes annotated directly (3):
- RAD51 (recombinase RAD51): acts upstream of or within, IEA
- B9J08_004568: acts upstream of or within, IEA
- B9J08_003740: acts upstream of or within, IEA

Further genes annotated to more specific terms (5):
B9J08_002929, B9J08_004166, B9J08_004791, B9J08_005310, B9J08_005515
